Organism: Mus musculus
Source: Enrichr library Allen Brain Atlas
Set type: genes expressed above or below the brain average in a brain structure
Resource: http://www.brain-map.org/

Up-regulated or higher (301):
A4galt, Abca7, Abcc2, Abt1, Acad9, Acadl, Acly, Adam19, Adamts10, Adamts6, Adamtsl2, Adgrf1, Agtr2, Aifm2, Alms1, Mak, Alx1, Amn1, Ankrd35, Ankrd55, Ano10, Ano6, Antkmt, Anxa2, Anxa4,
Asb2, Atg5, Atic, Atp1b4, Atp9b, Avl9, Baz2b, Bean1, Bmper, Bmpr1b, Boc, Brdt, C16ORF13, C16ORF92, C17ORF62, C17ORF89, C19ORF44, C1ORF53, C2cd2, C5ar1, C9ORF89, Calcb, Cast, Catsper3, Cbx8,
Ccdc61, Ccl19, Cd300lg, Cda, Cenpp, Cep120, Cep290, Cep350, Chodl, Cklf, Clasp1, Clcn5, Clcn6, Clybl, Cnga4, Cnmd, Cnr2, Cog7, Cop1, Cpt1a, Cradd, Crat, Creb5, Cst11, Cxcl3,
Dffa, Dhrs1, Dmac2l, Dnai3, Dnajb7, Dnajc25, Dnttip2, Dydc2, Ebf2, Ech1, Echs1, Edil3, Elf4, Endog, Esyt1, Esyt3, Exoc5, Exog, F7, Fech, Fgf1, Fgf13, Fgf20, Fggy, Frs3,
Gabra6, Galr2, Gas2l1, Gfra3, Gga2, Gng12, Gns, Gpr62, Gpx1, Gyg1, H1f8, Hadha, Hars2, Hlx, Hoxa2, Hoxb4, Hs1bp3, Hspb1, Hspb8, Idh1, Ido1, Ier3ip1, Ifne, Ift46, Iqch,
Isoc1, Itga11, Itga3, Itgb1, Itpr3, Izumo1r, Jkamp, Kcna5, Kcnj14, Kctd10, Kif3a, Klhl15, Krt32, Lad1, Layn, Lcmt2, Ldhd, Leprot, Lgals1, Lipi, Lmf1, Lmo2, Lmx1a, LOC101929469, Lrp1b,
Lrp2bp, Lrrc14, Lrrc34, Lrrc8c, Lrriq4, Lrsam1, Lyz1, M6pr, Mab21l2, Mast4, Mc4r, Mcam, Mdc1, Med8, Metap1, Mgat4a, Micos10, Mier3, Mmp27, Mrpl10, Mrpl35, Mrpl54, Msn, Mtbp, Mtor,
Mtrex, Myh7, Myom2, Myot, Ncoa4, Nfatc2ip, Nhs, Nlrp3, Nol3, Npc1l1, Nrbp1, Nrp1, Nsdhl, Oat, Odad4, Oxa1l, P2rx6, Pacrg, Pafah1b3, Palld, Pag1, Parvb, Pdcd6ip, Pdcl, Pdgfd,
Peli3, Pgrmc2, Phox2b, Pip4p2, Pirt, Pknox1, Pla2g6, Ppil1, Ppip5k2, Ppp1r3f, Prdm14, Pros1, Prune2, Psen1, Psma7, Ptafr, Ptf1a, Ptpn18, Rab9, Rbm3, Rbms3, Rerg, Rhov, Rnf20, Rpl12,
Rrm1, Rtl5, Rufy4, Runx1, S100a10, Sack1e, Scrib, Sec24a, Sema3d, Sema4f, SERPINA3, Sfn, Sgpl1, Skp2, Slc10a4, Slc18a3, Slc25a31, Slc35f2, Slc38a12, Slc44a2, Slc5a1, SLCO6A1, Snrpd2, Snx22, Snx32,
Snx6, Spata7, Spint4, Stk32a, Sycp3, Sync, TAS2R4, Tbl1x, Them4, Thtpa, Thumpd2, Tm2d2, Tmem43, Tmem87b, Tmprss11f, Trappc1, Trappc4, Trim16, Trmt112, Tshz2, Tspan17, Tssc4, TTC30A, Ttc34, Ttll6,
Tubb1, Ubfd1, Ubxn7, Ufd1, Unc93a, Uros, Usp48, Usp5, Utp15, Utp3, Uts2, Vapb, Vdr, Vit, Vrtn, Vsx2, Wdhd1, Wdr45, Wif1, Wt1, Xcl1, Ywhaz, Zbtb8os, Zfp786, ZNF438,
Znrd2

Down-regulated or lower (300):
1700024G13Rik, Aadac, Accs, Acer3, Acsm5, Acss1, Actl7a, Aebp2, Agxt, AIM1, Ang, Ankdd1b, Anpep, Anxa13, Apip, Apoa2, Apoc4, Apof, Apoh, Araf, Arhgap45, Arhgap6, Atf7ip, Atf7ip2, Azgp1,
B9d2, Bhlha15, Bloc1s3, Bmp15, Brix1, Brox, Bsnd, C10ORF32, C10ORF82, C11ORF24, C11ORF49, C11ORF68, C14ORF105, C19ORF45, C1qtnf2, C1ra, C1rl, C5ORF30, C7ORF49, C7ORF62, C8g, C9ORF135, Ca13, Calhm2, Castor1,
Cbx7, Ccdc110, Ccdc158, CCDC169-SOHLH2, Ccdc17, Cd40, Cd7, Cd86, Cdx1, CES3, Cfb, Chd1l, Chst9, Clip1, Cog2, Cox7a1, Cpt1b, Cpxm2, Crem, Crip3, Cspg4, Ctse, Cwc15, Cwc27, Cxcl17,
CYP3A5, Dcakd, Ddb2, Ddx46, Dennd1c, Derl1, Dgat2, Dhfr, Dmbt1, Dnase1, Dnase1l3, Dpep1, Dpyd, Dscam, Dtx2, Eif2ak1, Eif3m, Eif4ebp2, Elmod2, Emcn, Emilin1, Emp3, Eng, Enpp3, Ercc8,
Etv1, F3, Fam167b, Fam32a, Fbxo4, Fbxo43, Fcamr, Fcrla, Fgb, Fgg, Fkbp14, Flcn, Ftsj1, FUT10, Gatd1, Gga1, Gpr156, Grxcr1, Gulp1, Hey2, Hgfac, HLA-A, Hoxb1, Hoxd13, Hsf5,
Hyal1, Ido2, Ikbip, Il23r, Il24, Inpp5d, Ip6k3, Isl2, Kbtbd4, Kcnd3, Kcnk5, Kctd13, KIAA1324, Kif16b, Kif3b, Klf15, Kras, Krt13, Krt80, Krtdap, Lenep, Lipn, Lmbr1, Lmcd1, LOC100129520,
Lrrc3b, Lrrc66, Lsm1, Ltb4r1, Lyplal1, Mboat2, Mccc2, Mdfi, Med27, Mettl25b, Mfap2, Mmp12, Mmp13, Mmp8, Morc1, Mprip, Mpv17l2, Mrpl30, Mtmr2, Muc20, Mybpc2, Mynn, Myo3a, Nadsyn1, Nags,
Neil3, Nhlh2, Ninl, Nipal2, Nme8, Nmt2, Noc4l, Nono, Nop16, Nup37, Olr1, Or14j1, Or1b1, Or1l8, Or1n2, Or4b1, Or52j3, Osm, Otos, Padi6, Papss2, Pbk, Pck2, Pdc, Pdlim4,
Pdzd8, Plcl2, Plekhf1, Polr1g, Polr2d, Pter, Ptges2, Ptges3l, Ptk2, Ptprn2, Pwwp2b, Rad9b, Rapgef3, Rbm28, Rcc1, Rcn3, REG1A, Rfc4, Rgs8, Rhou, Rilpl2, Rin1, Zfp36, Rnf169, Rnf180,
Rpa3, Rpe65, Rpl27, Rrh, Rsph14, Sds, Scly, Sectm1b, Serpina6, Serpina7, Sf3b3, Sfxn2, Sh3bp2, Siglecl1, Sirt7, Slc15a2, Slc17a3, Slc23a1, Slc25a21, Slc25a41, Slc30a4, Slc39a8, Smpd2, Snrnp70, Spin4,
Srpk3, Srrt, St6galnac1, Stambp, Sult1b1, Taf6l, Tagap, Tbc1d16, Tcap, Tcea1, Tdrd3, Tdrd5, Tert, Tex13a, Tfeb, Tlcd4, Tmc3, Tmem116, Tmem45b, Tmem71, Tnfrsf13c, TPD52L3, Trim47, Trim60, Trit1,
Trp53rkb, Tssk2, Tuft1, U2af2, Ube2i, Upb1, Upp1, Vsig4, Xrcc4, Xrcc6, Yipf4, Zc3h18, Zfp143, Zfp28, Zfp46, Zfp467, Zfp518b, Zfp692, Zkscan17, ZNF14, ZNF169, ZNF275, ZNF658, Zswim1, Zswim5

Set: r9 portion of the hypoglossal motor nucleus
